Organism: Homo sapiens
Source: CellMarker 2.0
Tissue: Stomach
Condition: Gastric Cancer

Marker genes (2):
- CD82 (CD82 molecule): experiment (PMID 34976204)
- NKG7 (natural killer cell granule protein 7): experiment (PMID 34976204)

Cell type: Effector T(Teff) cell, Stomach, Gastric Cancer
Cell Ontology: CL:0000911
Papers: Single-cell RNA sequencing reveals a pro-invasive cancer-associated fibroblast subgroup associated with poor clinical outcomes in patients with gastric cancer. Theranostics 2022 (PMID 34976204)
